MP_CEREBELLUM_HYPOPLASIA
Mus musculus, MSigDB 2026.2.Mm, Mammalian Phenotype Ontology

decrease in the number of normal cells in normal arrangement in the cerebellum, typically resulting in decreased size

Exact source: MP:0000851

Members (24):
- Ahi1 (Abelson helper integration site 1)
- Bmi1 (Bmi1 proto-oncogene, polycomb ring finger)
- Cacna1a (calcium channel, voltage-dependent, P/Q type, alpha 1A subunit)
- Chd7 (chromodomain helicase DNA binding protein 7)
- Chmp1a (charged multivesicular body protein 1A)
- Clcc1 (chloride channel CLIC-like 1)
- Cstb (cystatin B)
- Ctnna2 (catenin alpha 2)
- Dab1 (disabled 1)
- Erbb3 (erb-b2 receptor tyrosine kinase 3)
- Fzd4 (frizzled class receptor 4)
- Kif14 (kinesin family member 14)
- Mast1 (microtubule associated serine/threonine kinase 1)
- Polr3gl (polymerase (RNA) III (DNA directed) polypeptide G like)
- Pura (purine rich element binding protein A)
- Rpgrip1l (Rpgrip1-like)
- Shh (sonic hedgehog signaling molecule)
- Slc25a46 (solute carrier family 25, member 46)
- Ten1 (TEN1 telomerase capping complex subunit)
- Trp53 (transformation related protein 53)
- Wwox (WW domain-containing oxidoreductase)
- Zfp423 (zinc finger protein 423)
- Zic1 (zinc finger protein of the cerebellum 1)
- Zic4 (zinc finger protein of the cerebellum 4)
